# glutathione import into mitochondrion

Organism: Rattus norvegicus
Source: Gene Ontology annotations
Aspect: biological process
Evidence codes: IEA electronic annotation; ISO sequence orthology; ISS sequence or structural similarity

The process in which glutathione is transported from the cytosol into the mitochondrial matrix.

Genes annotated directly (1):
- Slc25a39 (solute carrier family 25, member 39): involved in, ISS; IEA; ISO

Identifier: GO:0160007
Parent terms: is a glutathione transmembrane transport
